Organism: Homo sapiens
Source: Enrichr library Rummagene signatures
Set type: gene sets mined from supplementary tables of open-access papers
Resource: https://rummagene.com/

Labelled down (13):
- NOL6 (nucleolar protein 6)
- SNRPA (small nuclear ribonucleoprotein polypeptide A)
- SYVN1 (synoviolin 1)
- TTLL5 (tubulin tyrosine ligase like 5)
- SHPK (sedoheptulokinase)
- VARS2 (valyl-tRNA synthetase 2, mitochondrial)
- SPRY1 (sprouty RTK signaling antagonist 1)
- ZMIZ2 (zinc finger MIZ-type containing 2)
- SRCAP (Snf2 related CREBBP activator protein)
- ZNF444 (zinc finger protein 444)
- TMEM134 (transmembrane protein 134)
- SLC4A2 (solute carrier family 4 member 2)
- TRIB2 (tribbles pseudokinase 2)

Gene list: PMC6547541-13059 2019 1713 MOESM2 ESM.xlsx-Clo DN-Unnamed 58
Study: PMC6547541
